Organism: Homo sapiens
Source: miEAA, NPInter mature

microRNAs (1):
hsa-miR-106a-3p

microRNA set: HOXA11-AS
